# CYSTIC FIBROSIS MODIFIER 1

Organism: Homo sapiens
Source: DisGeNET, curated associations
Class: Disease or Syndrome

Associated genes (4):
- SLC9A3 (solute carrier family 9 member A3): score 0.30; CTD; 1 papers
- CFM1 (cystic fibrosis modifier 1): score 0.30; CTD; 0 papers
- SLC6A14 (solute carrier family 6 member 14): score 0.30; CTD; 1 papers
- SLC26A9 (solute carrier family 26 member 9): score 0.30; CTD; 1 papers

UMLS: C1859047
